Transcription factor: ZNF324B (zinc finger protein 324B)
Species: Homo sapiens
Database: ChEA3 tissue library, cervix
Content: genes co-expressed with the factor in samples of this tissue

Co-expressed genes (300):
DRG2, KAZALD1, ACOT8, HSD17B1, RBM15, NLE1, ZNF335, ZNF324, ATRIP, TARBP2, POLR1A, ZNF263, POLR3A, DPH7, TUBB4BP2, DDX31, VPS33B, BRD2, SP7, ZNF575, EXOSC2, ZNF8-ERVK3-1, DDX56, CPSF4, VPS4A,
POLG, POLL, URB2, GEMIN4, PMS2P3, ZNF398, ZNF646, UMPS, NUDT13, FASTKD4, PPRC1, GTF3C4, ZBED10P, DIDO1, PDCD11, RPL7L1P3, TOP3A, ZBTB48, MED22, HEXIM2, NECAB3, ARMC7, TMCO6, TRIM27, GOSR2,
ZNF740, GCDH, ANAPC1, KANSL2, ZNF446, TUBB8P1, COG8, ZNF16, SRD5A1, XPO5, KHNYN, RECQL5, ATG16L1, MMS19, CCT6A3P, KIF22, STAG3L5P, LRRC41, PPP1R10, DGCR6, AL356585.1, AL356585.2, LOXL3, TOE1, NOL6,
WDR4, SFMBT1, ARFGAP2, TAS1R1, MPP3, POGK, KCNK5, ZNF696, SNAP47, RP5-1065J22.4, FLAD1, ZKSCAN5, DOCK3, APOBEC2, HROB, LTO1, SF3B3, PMS2P7, TMEM234, GTF3C1, UTP20, YARS2, ICE1, SART3, POLR1B,
RP11-278C7.2, BRPF1, RPL7P17, ATP4A, TRIM11, RTL10, AARS2, COG1, UBE2V2P3, DNAJB12, RP11-139E19.2, TMPRSS9, CABIN1, LARS2, TRAF2, C11orf16, MZF1, ELAC2, SEC16A, DNAAF8, SPATA31H1, HEATR1, TUT1, LBHD1, RBM12B,
ZNF7, RBM14, GCN1, USP24, ZFYVE27, LIG3, ZNF202, MUS81, RP5-1041C10.3, RPS3AP2, CHPF2, NUP155, CC2D1B, MCTS2, MYO19, PRKDC, CAMSAP1, PIK3R4, PVR, CDC25A, MMP24, POM121L14P, SUGP1, ZNF500, LRPPRC,
MST1, SKIC2, EIF3FP1, CARS2, LSG1, GBA2, RPTOR, PIGO, TBC1D8, ZBTB35, PDE10A, EXTL1, THOC5, MEGF11, WDR55, SMYD4, ATXN7L2, TIGD1, MED17, RP11-506H20.2, HSPA8P3, MCM3AP, TSSK4, CEP85, MCM3,
STAG3L3, TATDN2P2, ACACA, GSTT1, RNASEH2C, LRRC8E, CDAN1, SLC46A1, ZNF584, ARGFXP2, MKRN2OS, NEU3, NUP205, NUP98, METTL3, GAPVD1, PATZ1, ACBD4, SMCO1, C22orf15, WDR33, MTHFSD, TRMU, BSN, AEN,
WASH5P, PITPNM2, ARFIP2, RP11-214J9.1, ZZEF1, FANCG, NFX1, MID1, APBB3, MED9, KIAA1671, UQCC1, VTI1BP4, PTCH2, CEP72, ZNF460, PDSS1P2, PPP1R3F, LONRF3, TLL1, EIF4A1, AL049758.2, ANAPC5, ZSCAN20, AGRP,
P4HTM, PDCD2, ZNF79, TTI1, RP3-477O4.5, TPPP, SLC10A5, TYSND1, PRMT1P1, RFWD3, PFAS, TSR1, DELE1, PTCD3, RPEP4, OBSCN-AS1, TAF5, TAF1D, DHX34, MCM5, ACTL10, KLHL11, USP19, DXO, CCNJP2,
ZDHHC16, CPSF7, RGR, PPIHP1, B4GALNT2, RP3-405J10.2, ZBED8, RP11-810P12.1, RP11-106D4.3, ZNF526, PGAM1P11, UBE3C, ASXL1, ZNF687, POLR2J2, PCDH12, MRRF, RP11-631M21.7, ESPL1, GSTZ1, MTHFR, KRABD3, CTPS1, MTOR, MTO1,
RCE1, COL9A3, EMC1, C10orf95, USP39, CHML, ZNF689, CEP295, SORBS2, SCO1, SMG9, LEMD2, SARM1, SDHA, ZNF746, KCTD13, AC024560.3, GNL3L, CAMKK1, E2F8, SPATA12, IGHMBP2, C9orf43, ZNF707, MIEF1
